sedoheptulokinase activity
Gallus gallus, Gene Ontology annotations

Catalysis of the reaction: ATP + sedoheptulose = ADP + 2 H+ + sedoheptulose 7-phosphate.

Identifier: GO:0050277
Parent terms: is a kinase activity; is a phosphotransferase activity, alcohol group as acceptor
Aspect: molecular function
Evidence codes: IBA biological aspect of ancestor; IEA electronic annotation

Genes annotated directly (1):
- SHPK (sedoheptulokinase): enables, IEA; IBA
